microRNA set: AUCAGUG
Species: Homo sapiens
Database: miEAA, miRBase Seed family mature

microRNAs (1):
hsa-miR-5094
